# multivesicular body, internal vesicle

Organism: Rattus norvegicus
Source: Gene Ontology annotations
Aspect: cellular component
Evidence codes: IEA electronic annotation; ISO sequence orthology; ISS sequence or structural similarity

A membrane-bounded vesicle wholly contained within a multivesicular body.

Genes annotated directly (6):
- Cd63 (Cd63 molecule): located in, ISS; IEA; ISO
- Laptm4b (lysosomal protein transmembrane 4 beta): located in, ISS; ISO
- Apoe (apolipoprotein E): located in, ISS; ISO
- Lrrk2 (leucine-rich repeat kinase 2): located in, IEA; ISO
- Bloc1s6 (biogenesis of lysosomal organelles complex 1 subunit 6): is active in, IEA
- Pmel (premelanosome protein): located in, IEA; ISO

Further genes annotated to more specific terms (1):
Egfr

Identifier: GO:0097487
Parent terms: is a endosomal intralumenal vesicle; part of multivesicular body
Child terms with annotated genes: multivesicular body, internal vesicle lumen (1)
